Organism: Mus musculus
Source: Alliance of Genome Resources curated wild-type expression
Aspect: anatomical structure
Further genes annotated only to more specific terms: 835

Genes expressed here (27):
- Eps8l2 (EPS8-like 2): (TS26, RNA in situ)
- Slc5a3 (solute carrier family 5 (inositol transporters), member 3): (TS26, RNA in situ)
- Ube4b (ubiquitination factor E4B): (TS26, RNA in situ)
- Lamc1 (laminin, gamma 1): (TS26, RNA in situ)
- Uqcrh (ubiquinol-cytochrome c reductase hinge protein): (TS28, RNA in situ)
- Trmt10c (tRNA methyltransferase 10C, mitochondrial RNase P subunit): (TS26, RNA in situ)
- Prnp (prion protein): (TS28, RNA in situ)
- Coxfa4 (cytochrome c oxidase associated subunit FA4): (TS28, RNA in situ)
- Lrp2 (low density lipoprotein receptor-related protein 2): (TS25, immunohistochemistry); (TS26, RNA in situ)
- Dab2 (disabled 2, mitogen-responsive phosphoprotein): (TS26, RNA in situ)
- Pdha1 (pyruvate dehydrogenase E1 alpha 1): (TS26, RNA in situ)
- Slc7a13 (solute carrier family 7, (cationic amino acid transporter, y+ system) member 13): (TS28, RNA in situ)
- Hipk2 (homeodomain interacting protein kinase 2): (TS26, RNA in situ)
- Slc47a1 (solute carrier family 47, member 1): (TS28, RNA in situ)
- Cryl1 (crystallin, lambda 1): (TS25, RNA in situ); (TS28, RNA in situ)
- Wt1 (WT1 transcription factor): (TS27, immunohistochemistry) PMID:25030234
- Idh3a (isocitrate dehydrogenase 3 (NAD+) alpha): (TS26, RNA in situ)
- Ccnd1 (cyclin D1): (TS28, RNA in situ)
- Pamr1 (peptidase domain containing associated with muscle regeneration 1): (TS26, RNA in situ)
- Tmem176a (transmembrane protein 176A): (TS26, RNA in situ)
- Tnnc1 (troponin C, cardiac/slow skeletal): (TS26, RNA in situ)
- Anpep (alanyl aminopeptidase, membrane): (TS28, RNA in situ)
- Fxyd2 (FXYD domain-containing ion transport regulator 2): (TS26, RNA in situ)
- Ptch1 (patched 1): (TS27, RNA in situ); (TS28, RNA in situ)
- Aktip (AKT interacting protein): (TS26, RNA in situ)
- Nes (nestin): (TS28, RNA in situ)
- C1qbp (complement component 1, q subcomponent binding protein): (TS28, RNA in situ)

Structure: mature nephron
Identifier: EMAPA:28491
Parent terms: is a nephron; part of metanephros
Child terms with annotated genes: cortical renal tubule (630); loop of Henle (325); mature renal corpuscle (312)
